Gene set: Pyle Metaphyseal Dysplasia
Species: Homo sapiens
Database: Harmonizome dataset DisGeNET Gene-Disease Associations
Link: https://www.disgenet.org/browser/0/1/0/C0265294
Set type: disease
Association: gene-disease associations curated from genetic association studies
Measurement: genetic association by data aggregation from genome-wide association and other genetic association studies

Genes (24):
- ABCC1 (ATP binding cassette subfamily C member 1 (ABCC1 blood group))
- ANKH (ANKH inorganic pyrophosphate transport regulator)
- CDKN1C (cyclin dependent kinase inhibitor 1C)
- CFAP410 (cilia and flagella associated protein 410)
- COL10A1 (collagen type X alpha 1 chain)
- COL2A1 (collagen type II alpha 1 chain)
- EPDR1 (ependymin related 1)
- EXTL3 (exostosin like glycosyltransferase 3)
- GJA1 (gap junction protein alpha 1)
- LONP1 (lon peptidase 1, mitochondrial)
- MARCKSL1 (MARCKS like 1)
- NKX3-2 (NK3 homeobox 2)
- PAPSS2 (3'-phosphoadenosine 5'-phosphosulfate synthase 2)
- POLE (DNA polymerase epsilon, catalytic subunit)
- POP1 (POP1 ribonuclease P/MRP subunit)
- PTH1R (parathyroid hormone 1 receptor)
- RSPRY1 (ring finger and SPRY domain containing 1)
- RUNX2 (RUNX family transcription factor 2)
- SFRP4 (secreted frizzled related protein 4)
- TGFB1 (transforming growth factor beta 1)
- TMEM165 (transmembrane protein 165)
- TRIP11 (thyroid hormone receptor interactor 11)
- UFSP2 (UFM1 specific peptidase 2)
- WLS (Wnt ligand secretion mediator)
